nuclear-transcribed mrna catabolic process
Homo sapiens, Harmonizome dataset GO Biological Process Annotations 2015

The chemical reactions and pathways resulting in the breakdown of nuclear-transcribed mRNAs in eukaryotic cells. (Gene Ontology, GO_0000956)

Link: http://amigo.geneontology.org/amigo/term/GO:0000956
Set type: biological process

Genes (179):
RPL26, EXOSC7, RPS19, PPP2R2A, POLR2G, RPL38, EXOSC5, CNOT9, RPL5, RPS12, CNOT4, EXOSC10, RPL36, MAGOH, CSDE1, RPL6, EDC4, EXOSC1, RPL10A, RPL27, GSPT1, RPL7A, EIF4B, RPS25, RNPS1,
RPL15, RC3H1, RPL10, RPS27, RPL11, RPL35A, RPS23, XRN1, RPS10, RBM8A, RPL3, CASC3, PARN, RPS24, UPF3A, RPS13, RPS8, AGO1, RPLP2, RPL27A, DDX6, POLR2D, RPL23A, EIF4A3, RPL3L,
RPL9, DCP2, NOCT, EXOSC3, RPL39, RPS15A, RPS14, MLH1, CNOT3, RPS4Y1, RPL30, PABPC1, CNOT11, PNRC2, CNOT7, DCPS, EIF3E, LSM5, RPL4, RPS3A, LSM4, PAIP1, THRAP3, NBAS, RPL34,
EXOSC9, LSM1, RPL8, PYM1, EIF4A2, PAN3, SMG9, EIF4G1, RPS5, RPL37, MTPAP, RPS18, RPLP0, EXOSC2, SMG6, RPS28, DCP1B, DIS3, RPL24, GSPT2, RPL37A, PELO, RPL7, RPS3, CNOT6L,
EXOSC6, CNOT12, RPL18A, SMG5, RPL28, RPL19, RPS20, EIF4E, ZFP36, SMG8, RPL23, TENT2, SMG7, DHX34, CNOT6, RPS27A, PPP2R1A, RPL21, RPSA, ATM, RPL32, RPLP1, LSM3, RPL31, CNOT2,
CNOT10, DXO, ERI1, RPS2, ZFP36L2, EIF4A1, NCBP2, EXOSC4, RPS7, RPL26L1, DCP1A, TENT4B, RPS6, LSM6, RPL12, UPF1, CTIF, EXOSC8, RPS21, RPL22, RPS29, UPF2, RPL36A, EDC3, RPS17,
TUT7, UBA52, CNOT8, RPL13A, PPP2CA, RPS16, RPS11, UPF3B, PAN2, RPL41, DIS3L2, NCBP1, RPS15, SMG1, CNOT1, ETF1, RPL18, TUT1, TUT4, LSM7, RPS9, RPL29, PATL1, LSM2, RPL14,
RPL13, RPS4X, RPL35, ZFP36L1
